Compound: nilutamide
Species: Homo sapiens
Database: DSigDB
Evidence: PubChem bioassay activity

Targets (8):
- ESR1 (estrogen receptor 1): Potency 27.306 uM; ER Potency (uM) 53.4472 uM
- CYP19A1 (cytochrome P450 family 19 subfamily A member 1): Potency 27.306 uM
- CYP1A2 (cytochrome P450 family 1 subfamily A member 2)
- NFE2L2 (NFE2 like bZIP transcription factor 2): Potency 6.859 uM; Potency 26.6011 uM; Ratio Potency (uM) 26.6011 uM; Ratio Potency (uM) 36.4132 uM
- DRD3 (dopamine receptor D3)
- TDP1 (tyrosyl-DNA phosphodiesterase 1): Potency 4.6109 uM; Potency 9.2 uM; Potency 10.3225 uM; Potency 11.8856 uM
- AR (androgen receptor): Potency 1.2301 uM; Potency 3.4376 uM; Ratio Potency (uM) 3.46671 uM; Ratio Potency (uM) 4.41903 uM
- CYP2C19 (cytochrome P450 family 2 subfamily C member 19): Potency 0.1259 uM; Potency 0.2512 uM; Potency 7.9433 uM
